Organism: Rattus norvegicus
Source: Alliance of Genome Resources disease annotations
Evidence codes: IEA electronic annotation

Associated genes (1):
- Depdc5 (DEP domain containing 5, GATOR1 subcomplex subunit): implicated via orthology, IEA based on DEPDC5 (Hsa)

Disease: developmental and epileptic encephalopathy 111
A developmental and epileptic encephalopathy that is characterized by early-onset refractory seizures, global developmental delay, hypotonia, impaired gross motor development, impaired intellectual development, and absent speech and that has material basis in homozygous mutation in the DEPDC5 gene on chromosome 22q12.
Identifier: DOID:0051083
Synonyms: DEE111
Parent terms: is a autosomal recessive disease; is a developmental and epileptic encephalopathy
